Organism: Rattus norvegicus
Source: Alliance of Genome Resources disease annotations
Evidence codes: IEA electronic annotation

Associated genes (1):
- Flvcr1 (FLVCR choline and heme transporter 1): implicated via orthology, IEA based on FLVCR1 (Hsa)

Disease: neurodevelopmental disorder with microcephaly, absent speech, and hypotonia
An autosomal recessive intellectual developmental disorder that is characterized by global developmental delay, hypotonia with virtually no motor skill acquisition, and profoundly impaired intellectual development with absent speech and that has material basis in homozygous or compound heterozygous mutation in the FLVCR1 gene on chromosome 1q32.
Identifier: DOID:0051030
Synonyms: NEDMISH
Parent terms: is a autosomal recessive intellectual developmental disorder; is a microcephaly; is a Muscle Hypotonia; is a speech disorder
